medium-chain fatty-acyl-CoA catabolic process (GO:0036114)
Mus musculus, miEAA, GO Annotations indirect mature

microRNAs (5):
- mmu-miR-324-3p
- mmu-miR-297a-5p
- mmu-miR-425-5p
- mmu-miR-26a-5p
- mmu-miR-124-3p
